# C21-steroid hormone biosynthetic process

Organism: Danio rerio
Source: Gene Ontology annotations
Aspect: biological process
Evidence codes: IBA biological aspect of ancestor; IEA electronic annotation

The chemical reactions and pathways resulting in the formation of C21-steroid hormones, steroid compounds containing 21 carbons which function as hormones.

Genes annotated directly (1):
- cyp11a1.2 (cytochrome P450 family 11 subfamily A member 1, tandem duplicate 2): involved in, IBA; IEA

Identifier: GO:0006700
Synonyms: C21-steroid hormone anabolism; C21-steroid hormone biosynthesis; C21-steroid hormone formation; C21-steroid hormone synthesis
Parent terms: is a C21-steroid hormone metabolic process; is a hormone biosynthetic process; is a steroid hormone biosynthetic process
